# hsa-miR-3186-3p

Organism: Homo sapiens
Source: ENCORI (starBase), predicted sites supported by Argonaute CLIP-seq

Targets (63):
SLC4A10, CELF1, AGAP1, USP4, EXOC2, RGMA, SMAD3, DAZAP1, NUBP2, TMEM164, CNST, HK1, MAF1, FOXK1, EMP2, LDLR, PGD, CARD10, MAPK12, SNX9, CREBBP, ZNF134, INF2, FBH1, MVP,
MED26, FGFR3, UBAP2L, ADCY9, TNRC6B, BTBD2, NACC2, AKAP13, ECE1, SACS, NUP50, ADAM19, WNT9A, PTCD1, FOXJ3, ENAH, ATP5IF1, CCDC124, FOXJ2, PAK4, PLOD3, TBX2, ATP5MF-PTCD1, ASPNAT, MBP,
MCM2, CAMK2B, PRDM16, TMEM120B, GPR107, GPR63, OGFOD3, ADM, CHST15, PRKAA1, UNKL, BAHCC1, IGFBP4
